Organism: Xenopus laevis
Source: Gene Ontology annotations
Aspect: molecular function
Evidence codes: ISS sequence or structural similarity

Genes annotated directly (1):
- ihh.S (indian hedgehog S homeolog): enables, ISS

GO term: very-low-density lipoprotein particle binding
Binding to a very-low-density lipoprotein particle, a triglyceride-rich lipoprotein particle that is typically composed of APOB100, APOE and APOCs and has a density of about 1.006 g/ml and a diameter of between 20-80 nm.
Identifier: GO:0034189
Synonyms: very-low-density lipoprotein binding; VLDL binding
Parent terms: is a protein binding; is a lipoprotein particle binding
